Organism: Homo sapiens
Source: Enrichr library Tabula Sapiens
Set type: marker genes of a cell type
Resource: https://tabula-sapiens-portal.ds.czbiohub.org/

Genes (100):
MT-CO3, RPS19, RPL7A, BATF, RPL38, RPS23, RPL9, RPS29, IL32, RGS1, EIF1, RPS24, DDX5, RACK1, RPS15, NACA, RPL37, SRGN, RPS27A, MT-ND4, RPL18, RPS15A, RPS16, MT-ND2, UBA52,
RPS25, TPT1, RPL35, RPS21, S100A4, RPS10, RPL14, SARAF, RPL26, SRSF7, RPL34, RPS3A, MT-ND3, FTL, RPL11, RPL12, RPL5, FTH1, PTPRC, RPS7, ZFP36L2, RPL21, RPL37A, MT-CO1, RPLP2,
RPL8, HLA-A, HLA-B, RPS2, MT-ND1, RPL23A, RPL39, MT-CYB, RPLP1, TMSB4X, RPS28, RPL18A, RPL32, RPS13, BTG1, RPL29, FAU, UGP2, RPL28, HLA-C, MT-ATP6, RPL19, RPL41, RPS9, RPL30,
MT-CO2, EEF1A1, TMSB10, RPS18, RPS3, RPL35A, RPS6, RPS27, RPS8, TSC22D3, RPL15, HLA-E, RPL10A, RPSA, PTMA, RPL3, RPS14, RPL13A, RPS5, RPS4X, CD7, RPL6, GAPDH, RPL36, B2M

Gene list: Skin-regulatory T Cell
